# abolished cytokinesis

Organism: Schizosaccharomyces pombe
Source: PomBase single-locus phenotype annotations

A cellular process phenotype observed in the vegetative growth phase of the life cycle in which mitotic cytokinesis does not occur.

Genes whose perturbation gives this phenotype (5):
- adf1 (cofilin): adf1+ (wild_type, Knockdown, microscopy) PMID:16467379
- bgs4 (cell wall and secondary septum 1,6 branched 1,3-beta-glucan synthase catalytic subunit Bgs4): pbr1-8 (amino_acid_mutation, Not assayed or wild type, microscopy) PMID:34959732
- cdc3 (profilin): cdc3-124 (amino_acid_mutation, Not assayed or wild type, microscopy) PMID:8978670
- cwh43 (glycosylceramide biosynthesis protein): cwh43-G753R (amino_acid_mutation, Not assayed or wild type, microscopy) PMID:30072439
- pdk1 (serine/threonine protein kinase Ppk21/Pdk1): pdk1delta (deletion, microscopy) PMID:15857958

Further genes annotated to more specific terms (16):
- sid2 (serine/threonine protein kinase (NDR family) Sid2)
- cdc11 (SIN component scaffold protein cdc11)
- vps25 (ESCRT-II subunit protein VPS25)
- cdc7 (serine/threonine protein kinase SIN pathway Cdc7)
- plo1 (Polo kinase Plo1)
- vps32 (ESCRT-III subunit protein Vps32)
- cdc12 (cytokinetic formin Cdc12)
- vps28 (ESCRT-I subunit protein VPS28)
- sst4 (ESCRT 0 complex subunit sst4)
- ark1 (aurora kinase)
- sid1 (PAK-like GC kinase Sid1)
- byr4 (two-component GAP Byr4)
- bgs1 (primary septum and spore wall linear 1,3-beta-glucan synthase catalytic subunit Bgs1)
- cdc4 (myosin II light chain cdc4)
- spg1 (GTPase Spg1)
- sid4 (SIN component scaffold protein Sid4)

Identifier: FYPO:0000417
Synonyms: absent cytokinesis; cytokinesis abolished; cytokinesis abolished during vegetative growth; mitotic cytokinesis abolished
Parent terms: is a abnormal cytokinesis during vegetative growth
Child terms with annotated genes: abolished septum assembly (16)
